Gene list: sacrococcygeal pilonidal abnormality
Species: Homo sapiens
Database: Harmonizome dataset HPO Gene-Disease Associations
Description: The presence of a cyst, fistula, or abscess in the sacrococcygeal region (gluteal crease) characteristically accompanied by hair and skin folds. (Human Phenotype Ontology, HP_0010767)
Link: http://compbio.charite.de/hpoweb/showterm?id=HP:0010767
Set type: phenotype
Association: gene-phenotype associations by mapping disease genes to disease phenotypes
Measurement: association by data aggregation

Genes (53):
- ANK1 (ankyrin 1)
- ASXL1 (ASXL transcriptional regulator 1)
- B3GLCT (beta 3-glucosyltransferase)
- B9D2 (B9 domain containing 2)
- BAZ1B (bromodomain adjacent to zinc finger domain 1B)
- BLM (BLM RecQ like helicase)
- CD96 (CD96 molecule)
- CHL1 (cell adhesion molecule L1 like)
- CLIP2 (CAP-Gly domain containing linker protein 2)
- CNTN4 (contactin 4)
- COX7B (cytochrome c oxidase subunit 7B)
- CRBN (cereblon)
- DCHS1 (dachsous cadherin-related 1)
- DEAF1 (DEAF1 transcription factor)
- ELN (elastin)
- EYA1 (EYA transcriptional coactivator and phosphatase 1)
- FAT4 (FAT atypical cadherin 4)
- GTF2I (general transcription factor IIi)
- GTF2IRD1 (GTF2I repeat domain containing 1)
- HCCS (holocytochrome c synthase)
- HIC1 (HIC ZBTB transcriptional repressor 1)
- HOXA13 (homeobox A13)
- KANSL1 (KAT8 regulatory NSL complex subunit 1)
- KCNK9 (potassium two pore domain channel subfamily K member 9)
- KMT2A (lysine methyltransferase 2A)
- LETM1 (leucine zipper and EF-hand containing transmembrane protein 1)
- LIFR (LIF receptor subunit alpha)
- LIG4 (DNA ligase 4)
- LIMK1 (LIM domain kinase 1)
- MASP1 (MBL associated serine protease 1)
- MED12 (mediator complex subunit 12)
- NELFA (negative elongation factor complex member A)
- NSD2 (nuclear receptor binding SET domain protein 2)
- NSUN2 (NOP2/Sun RNA methyltransferase 2)
- PAFAH1B1 (platelet activating factor acetylhydrolase 1b regulatory subunit 1)
- PTCH1 (patched 1)
- RAB23 (RAB23, member RAS oncogene family)
- RFC2 (replication factor C subunit 2)
- RMRP (RNA component of mitochondrial RNA processing endoribonuclease)
- ROR2 (ROR family WNT receptor 2)
- SHANK3 (SH3 and multiple ankyrin repeat domains 3)
- SIX1 (SIX homeobox 1)
- SOX9 (SRY-box transcription factor 9)
- TBL2 (transducin beta like 2)
- TBX2 (T-box transcription factor 2)
- TBX4 (T-box transcription factor 4)
- TFAP2A (transcription factor AP-2 alpha)
- TMCO1 (transmembrane and coiled-coil domains 1)
- TWIST2 (twist family bHLH transcription factor 2)
- UBA1 (ubiquitin like modifier activating enzyme 1)
- WNT5A (Wnt family member 5A)
- WNT7A (Wnt family member 7A)
- YWHAE (tyrosine 3-monooxygenase/tryptophan 5-monooxygenase activation protein epsilon)
